# cell proliferation involved in heart morphogenesis (GO:0061323)

Organism: Mus musculus
Source: miEAA, GO Annotations indirect mature

microRNAs (8):
- mmu-miR-124-3p
- mmu-miR-124-5p
- mmu-miR-145a-5p
- mmu-miR-202-3p
- mmu-miR-202-5p
- mmu-miR-343
- mmu-miR-3473c
- mmu-miR-712-5p
